17982488-TableS2b
Homo sapiens, Harmonizome dataset GeneSigDB Published Gene Signatures

Study: PMID:17982488
Link: http://genesigdb.org/genesigdb/signaturedetail.jsp?signatureId=17982488-TableS2b
Set type: PubMedID
Association: gene-PubMedID associations by PubMedID of publication reporting gene signature
Measurement: association by data aggregation

Genes (11):
ASB4, FTL, GPR3, H3C11, MMP17, PCNA, PEPD, RHCE, SLC28A2, ST3GAL4, TP53
